Organism: Homo sapiens
Source: ChEA3 tissue library, brain
Content: genes co-expressed with the factor in samples of this tissue

Co-expressed genes (300):
GVINP2, EBP, RP11-535M15.2, EGF, RP3-522D1.2, ENPP7P5, HSD3BP4, KIF6, MRPL57P3, KPTN, LRCH1, PGAM1P11, NDUFA5P3, RPS10P28, ANK1, RP11-574K11.27, RP11-5P18.1, ZNF337, AC011330.5, STK25, SARS2, CHEK2P2, EGLN3P1, PEX12, AC133644.3,
ATP11A, RP11-99A14.1, ZNF587B, AURKC, ATG4A, EEF1A1P3, LRRC37A2, KAT8, CBX5, RRP8, TEP1, HDAC1P2, ANKRD26P1, RP11-567O18.1, PAPSS1, CTD-2290C23.1, CTSK, TBCE, RP11-365O16.5, RASAL2, RP11-57B24.1, OIT3, SRMS, RP11-104C4.6, LIG3,
PABPC4L, FAM182B, BIRC6, AGO1, CNPY1, CCNF, CEP164, RSU1P1, RP3-511B24.5, NCSTN, FANCI, ANAPC7, RPS11P5, RP11-404P21.8, RP3-472M2.2, SOS2, ANO4, RP11-298I3.5, HRG, TMEM256-PLSCR3, CYREN, EMC9, ENPP7P10, ACTBP7, NF2,
POLR3C, RPL23AP63, SVEP1, SESN3, CTNNB1, WIPI1, AGPS, NDUFS1, ERCC8, SERTAD3, RP11-755J8.1, ELOVL5, PAICS, PMPCA, TSHB, GTF3C3, SLC16A1, PRSS27, TPTE2P1, DDX3X, RP11-1017G21.3, RP11-438J1.1, PGAM1P5, WDR35, LMAN1,
SCML2, ARL5B, VPS13D, DRC10, GPR83, SLC38A2, TGFBR1, APOL4, SINHCAF, MIB1, LRRC61, CCNT1, TMED5, TBX22, PXDNL, PRPS1L1, VKORC1, NPEPPS, LAPTM4A, RP11-492C2.1, ZFP42, OR7E1P, CARD10, APOBR, BTNL8,
CYP2D7, CCDC57, SP1, UBE2Q2P6, PNRC2, NUP205, ACTR1A, CTLA4, AURKA, HLX, YJU2B, LARP4, CTB-31N19.2, CCNG1, KRT6B, RBM6, RASSF8, TMED7, TNRC6B, CHRNB2, CAPZA3, XYLT2, RAB17, EPHA1, KCTD9P6,
LDHAL6CP, WDFY2, H2BC12, FAT1, RHEX, H3C6, RP11-12A20.6, TGIF1, RPL17P50, H2BC8, BICD1, CTNND1, DCAF10, CSDE1, MRPL9P1, EXOC5, ADIPOR1P1, STK17B, PRSS38, ASNSP6, COPZ1, ZNF217, CHD7, NLRP13, MAPKAPK5,
PSD4, C5orf15, VNN1, H4C8, MEX3C, MYOF, ROBO1, CCT6B, UBASH3A, MAPRE1, USP24, EIF4B, SEPTIN2, TMEM123, H2BC11, PSPN, RP11-96L14.8, PCED1CP, PLK1, SEMA6A, RPS3AP24, F11R, EEF1E1P1, HNF1A, ACTR3C,
PTAR1, TMEM64, NUP210L, TMED10, PARP4, TEKT2, RP11-560B16.5, ZNF195, CD2AP, CD164, ZNF233, OSTCP1, H4C11, NCOR1, H3C13, GLIPR2, CMTM6, LYG2, GDI2, G3BP1, STK26, BCRP1, TMEM167A, XPO1, TIA1,
PYY, TPI1, RP4-635A23.4, HMMR, YPEL5P2, OSBPL9, TCF12, KIF5B, RAD21, HMBS, IGF2BP3, NBEAL1, RP11-401E5.2, TVP23B, MED6P1, AP000343.1, H4C2, DIS3, TIMMDC1, REC8, ARHGAP11B, ARF4, H4C13, TMEM41B, MARCHF7,
ARHGAP19, PBRM1, FZD6, PTPRG, GART, NRAS, LPCAT2, H3C8, SLC25A51P3, IFNA17, ZBED6, TMPPE, NUFIP2, IPO7, SALL1, TM4SF1, H4C14, TTK, H2BC17, ABHD10, H3C1, ZNF770, GPC6, STARD8, OR5BS1,
FABP5P4, H2BC18, GJA1, HNRNPLL, HAUS6, CDC27, TTPA, UBA3, NONO, CH17-260O16.1, HEATR1, GLA, ADGRL2, FRYL, UBXN4, H3C10, EIF3E, H2BC10, RFX3, DTX3L, GUSBP2, CHP1, ORC5, MICB, H2BC7

Transcription factor: GPBP1L1 (GC-rich promoter binding protein 1 like 1)
